Melanoma, Amelanotic
Homo sapiens, DisGeNET, all sources

UMLS: C0206735
Class: Neoplastic Process

Score 0.3 or more (1):
IFNB1

Score below 0.1, mostly text-mined (18):
TYR, MC1R, BRAF, AGRP, DST, CDK4, CDKN2A, CTSB, HIF1A, KIT, MITF, PTH, TYRP1, VEGFA, TFPI2, ARTN, PDLIM7, CD163
